Organism: Homo sapiens
Source: miEAA, NPInter mature

microRNAs (31):
- hsa-miR-106a-3p
- hsa-miR-106b-3p
- hsa-miR-136-3p
- hsa-miR-140-3p
- hsa-miR-181b-3p
- hsa-miR-20b-3p
- hsa-miR-28-3p
- hsa-miR-302a-3p
- hsa-miR-302b-3p
- hsa-miR-302d-3p
- hsa-miR-302e
- hsa-miR-3139
- hsa-miR-320b
- hsa-miR-320c
- hsa-miR-320d
- hsa-miR-329-3p
- hsa-miR-372-3p
- hsa-miR-373-3p
- hsa-miR-374a-3p
- hsa-miR-374b-3p
- hsa-miR-4262
- hsa-miR-4429
- hsa-miR-488-3p
- hsa-miR-520a-5p
- hsa-miR-520b-3p
- hsa-miR-520c-3p
- hsa-miR-520d-5p
- hsa-miR-520e-3p
- hsa-miR-539-3p
- hsa-miR-708-3p
- hsa-miR-93-3p

microRNA set: ZNF519
